RNA polymerase III type 1 promoter sequence-specific DNA binding
Bos taurus, Gene Ontology annotations

Binding to a sequence of DNA that is a part of a type 1 promoter that controls transcription by RNA polymerase III. Type 1 promoters are found in 5S rRNA genes, downstream of the transcription start site within the sequence of the mature RNA, and require TFIIIA for recognition.

Identifier: GO:0001002
Parent terms: is a RNA polymerase III cis-regulatory region sequence-specific DNA binding; is a 5S rDNA binding
Aspect: molecular function
Evidence codes: IBA biological aspect of ancestor; IEA electronic annotation

Genes annotated directly (2):
- GTF3C2 (general transcription factor IIIC subunit 2): contributes to, IBA
- MTOR (mechanistic target of rapamycin kinase): enables, IEA
